Gene set: MP_DECREASED_CIRCULATING_VLDL_TRIGLYCERIDE_LEVEL
Species: Mus musculus
Database: MSigDB 2026.2.Mm, Mammalian Phenotype Ontology
Description: lower than average concentration in the blood of very low density lipoprotein, which normally transports triglycerides from the intestine and liver to muscle and adipose tissue
Exact source: MP:0003976

Members (16):
- Ilrun (inflammation and lipid regulator with UBA-like and NBR1-like domains)
- Sirt7 (sirtuin 7)
- Foxo1 (forkhead box O1)
- Apoe (apolipoprotein E)
- Hif1an (hypoxia-inducible factor 1, alpha subunit inhibitor)
- Ces1d (carboxylesterase 1D)
- Mia2 (MIA SH3 domain ER export factor 2)
- C1qtnf12 (C1q and tumor necrosis factor related 12)
- Tm6sf2 (transmembrane 6 superfamily member 2)
- Gpam (glycerol-3-phosphate acyltransferase, mitochondrial)
- Apoa4 (apolipoprotein A-IV)
- Angptl8 (angiopoietin-like 8)
- Pnpla2 (patatin-like phospholipase domain containing 2)
- Bmal1 (basic helix-loop-helix ARNT like 1)
- Agrp (agouti related neuropeptide)
- Sik3 (SIK family kinase 3)
